Organism: Homo sapiens
Source: SynGO

Annotated genes (2):
- SLC30A3 (solute carrier family 30 member 3): PMID 9990090 (intacttissue, em, optical, wb, knockout, antibody)
- TMEM163 (transmembrane protein 163): PMID 27917477 (nonneuron, cellfree, optical, overexpression)

Synaptic term: zinc ion import into synaptic vesicle
GO term: GO:0099180
